# peroxisome biogenesis disorder 14B

Organism: Xenopus tropicalis
Source: Alliance of Genome Resources disease annotations
Evidence codes: IEA electronic annotation

A peroxisome biogenesis disorder that is characterized clinically by mild intellectual disability, congenital cataracts, progressive hearing loss, and polyneuropathy and that has material basis in homozygous mutation in the PEX11B gene on chromosome 1q21.

Associated genes (1):
- pex11b (peroxisomal biogenesis factor 11 beta): implicated via orthology, IEA based on PEX11B (Hsa)

Identifier: DOID:0081274
Synonyms: PEX11B-RELATED CONDITION; PEX14B
Parent terms: is a autosomal recessive disease; is a Peroxisome Biogenesis Disorder, Complementation Group 14
